Gene set: PMC7924267-media-9.xlsx-others Up-Feature
Species: Homo sapiens
Database: Enrichr library Rummagene signatures
Study: PMC7924267
Set type: gene sets mined from supplementary tables of open-access papers
Resource: https://rummagene.com/

Labelled up (808):
RRS1, COL22A1, TPT1, KLRK1, PRRT4, BPI, OR2L3, RPL18A, TXNDC17, CDH9, LCT, ATP11B, MED12L, SETSIP, RFX6, H2AC8, CMTM5, GNG5B, COX6A1, ARHGAP36, MAGEA9B, BBLN, RPL27, HDC, CHRNA2,
CAPNS2, HNRNPA1L2, NOP10, LDHB, MAGEA11, GATA1, PRELID1, TCERG1L, CXCR1, GYPB, VPS28, RPS26P11, RPS20, CYP1A2, FBXL13, EIF5A, LILRB5, ABCA7, VNN1, CDK5R2, PTRHD1, STXBP5L, TRIM40, DENND3, SPAG5,
RGS13, IL1RAP, CNPY1, KREMEN1, CHCHD2, BEST3, GLT1D1, H4C14, RPS7, CHRNB3, CHGA, PRB2, LRRTM3, NLRP12, RBFOX1, UBA52, GCA, GP1BA, TPSB2, CFC1B, RALYL, COPS9, PRKCB, SLC2A3, GYPA,
XK, PSG4, RPS16, FGD3, MT-CO1, FSHR, MSRB1, APOBEC3F, SRRM3, TMPRSS11F, OR8B8, PSG1, DAZ3, BOLA2B, RPS5, AP3B2, TAF9, CPA3, RHAG, S100A11, LGALS7, KRT15, RPLP0, MT1X, PDF,
ALDOA, ATP5F1EP2, MPL, CD33, SELENOM, RNF151, TPM2, KRTAP10-1, CYP2C19, PTMA, RPL9, SPOCK3, H3C14, DES, MMD2, RPS8, RPLP1, ZDHHC22, KIT, RPL10A, RPL36A, H4C2, TMEM141, CLRN1, PSMD9,
CYP19A1, GPR33, RPS4X, FCGR3A, CDH2, HIGD1A, SLC4A1, SCGN, LSM3, RPS3, OR2L8, PADI4, CEACAM1, KCNU1, RPGRIP1, ALPK2, MYBL2, TPSAB1, RPL7A, SORL1, TREX2, H4C16, EEF1A1, RPLP2, MUC5AC,
H4C6, NDUFB11, INPP5A, H1-5, TUBB1, NUDT10, TUBB, FEN1, GLOD5, ENTHD1, H1-1, NME2, DLGAP2, MT2A, ANKRD55, SLC2A14, IFITM2, SLIRP, TCHHL1, KCNK10, TSTD1, NTNG2, CENPS-CORT, TMEM14C, EEF1A1P5,
DAZL, CAVIN3, KRTAP10-5, DAZ2, CYP2C18, ADAMTS18, ADRB3, SELL, GP9, MYPN, HBD, GPR62, RPL30, UQCR10, SLC25A3, RPL14, TCOF1, TRIM10, KRT33A, FCGR3B, GNG4, SLFN14, CENPS, GCSH, RPL3,
ELAVL2, DDC, PTPRN, CADPS, H4C11, TRPM6, APOBEC3B, IGFN1, RIMS2, LILRA4, SLC18A2, KRTAP10-6, OAZ1, EEF1D, RPS21, GAP43, PPDPF, NUDT11, EPHB1, KIAA0513, TRMT112, CLEC2D, CAMKK2, NT5M, MYH11,
PTX3, KEL, KRTAP5-10, S100A7A, RPL36AL, POLR2I, RPL22L1, CSF3R, UBE2C, STUM, KRTAP10-10, CLNK, SLC35D3, CKS1B, MFSD2B, MPIG6B, TOMM5, CCER1, H3C2, RPS18, PEBP1, KRTAP10-4, MAGEA9, ANAPC11, NQO2,
VWC2, CAMK2B, SVOP, ELANE, NDUFA12, TMSB15A, BST1, RPS19, PROK2, LTF, DACT2, FTL, ZCRB1, KRTAP10-3, MT-ND4L, ACCSL, DAZ4, NTSR2, TXN, TNNT2, IL1R2, SYT4, CLCA1, HPSE2, DEFB110,
MXD1, GSTP1, H3C15, MGAM, RPL4, GRP, RPL19, RBM38, H4C9, RBM3, CACNA1A, OR2L5, AJUBA, NDUFS5, PALB2, SPTB, NDUFAF8, CHCHD2P9, MAGEA4, MMP3, TUBA1B, RNASEH2C, ZSCAN5B, SMAP2, HBQ1,
OR2M2, TGM3, GRK4, APOBEC3D, RPL37, RPL11, KRTAP10-11, OGDHL, APOBEC3H, FAU, NME1, CR1L, CACNA1E, S100A10, HEPACAM2, JAML, KRT17, COX5B, P2RX1, NFE2, LILRA2, GP2, SMIM33, PACSIN1, WSCD2,
RPL26L1, INKA1, CABP5, TPSG1, TNFRSF1B, ASB5, RPS3A, H4C4, HPGDS, CLPSL2, SLC12A3, OR2M5, PCBP3, DAZ1, SORCS3, GSG1L, SERF2, BCL2L10, RPL22, H3-3A, OR2AT4, MGAM2, GJB4, MYL4, ASTN1,
RPL8, MIB1, CDKN2D, ATP2A3, MYT1L, ADGRG3, OSBP2, ACTB, RIPOR2, SPINK4, CABP2, KRTAP10-8, DYNLRB1, AVPR1A, PTPRZ1, BOLA2, TEX15, PSG9, DGKB, PRB1, OPRD1, OTOP2, RBFA, TMEM40, SLC10A2,
CXCR2, ATP6V1G1, RPL15, RPL6, PHLDA2, MTMR7, MAGEA6, SPTA1, RPS15A, RPS14, LAMP5, RPS2, HBB, RAB44, ELOB, KRTAP5-7, ANK1, TRIM58, AMPD3, GFI1B, GPR15LG, RNF7, SH3BGRL3, ZDHHC19, SNTG1,
CAPN5, CLEC4D, PTMS, UBL5, RPS11, SLC17A4, TOMM7, SRRM4, OR1J1, UNC80, KRT5, DNASE1L3, RPL7, S100A9, KIRREL3, PF4V1, COA8, PPIA, ACRBP, GABRB1, PFN1, CLEC9A, MMP8, ZSCAN5A, NXPH1,
CCKBR, MIF, S100A16, MFAP3L, CDA, IFITM3, S100A2, COPZ2, H4C15, SDR9C7, SLC6A17, MDGA2, SLC13A1, BIRC5, NPHS1, RPS13, RPL23A, H1-2, ERCC1, GP5, NSUN7, RPL34, MTF1, RPL13A, SLC26A8,
CYLC2, THY1, IFITM1, FOXE1, CDC20, CRYBA4, PTTG3P, SPARC, DEFA5, GUK1, COL24A1, MS4A2, OLFM3, ANP32B, CACNG2, COX6B1, TGFBR1, IL33R, NKX6-3, PRB4, MEGF10, NRSN1, TEX35, FAM53C, MAPK14,
OR5V1, ATP5MF, RPS12, HSPE1, PRH1, CNR2, MMP9, TMEM154, F5, RPL39, KLF1, TUBAL3, RPL13, MAGEA8, MAGEA3, PADI2, H2BC13, CHST8, RPS9, HEMGN, KRTAP3-3, RRM2, H2BC11, CCDC27, MS4A3,
HS6ST3, MUC17, MORC1, ZIC4, MMP1, RPS24, GNG5, PSG6, TMEM132E, PSMD8, H2AC4, RPS6, RHCE, MOGAT2, PTGS1, LDHC, RDH8, TMEM14B, NME2P1, CR1, PCP2, PTTG1, LILRA3, SLC17A2, ARG1,
NME1-NME2, CCDC63, COMMD6, NSG2, UQCRQ, PTTG2, SERPINE2, H3C13, AGTPBP1, COX4I2, LILRB1, RPL24, COXFA4L2, PSG8, RPLP0P6, RASGEF1C, S100A8, CLVS2, TOR1B, SERPINB10, RGS18, KIF1A, ADGRG7, POU1F1, SPATA16,
HNRNPA1, SIGLEC6, LRFN2, ZIC1, NDUFA11, PFKFB2, MDFIC2, VIM, TESC, TPT1P8, EIF5AL1, WDFY4, TFR2, IDO2, MT-CO2, P2RX3, POMP, RPS27A, CT55, HIGD2A, VSX2, ATG2A, MOCS2, PNMT, KRTAP5-2,
S100A13, DPP10, KRTAP10-9, GAPT, EIF3K, MICOS10, CBLN2, AFM, HBA1, THSD7B, H4C3, UQCR11, KCNB2, TSPAN33, CUX2, LITAF, PPBP, ALDH1A2, GALR3, VSTM2A, TMEM14DP, SLC25A5, ZNRD2, DYSF, KRTAP10-12,
FAM135B, GRIA2, TMEM14EP, ACTA2, CFC1, TMSB4X, CNTN5, S100A6, LYPD4, CLTB, KCNK2, ELOVL4, RHD, MS4A12, PRH2, CCPG1, NET1, SLC2A7, CEACAM21, SAMSN1, COXFA4, HBA2, RPS28, STAG3, COX7C,
RPL3L, P2RY14, HNRNPA1L3, PAX7, RPL26, TIMP1, AK5, LGALS1, KRT32, LDHA, S100A7P3, RPL28, COX14, ATP5MK, DDN, CEACAM7, MMP25, EIF1B, EIF4E3, SMOX, SYT14, KRTAP10-2, RPL38, L1CAM, CDK15,
PROP1, AHSP, KLRC4-KLRK1, GINS2, GABARAP, SUB1, EIF3F, PAX3, SELENOH, FECH, TMCC3, ROMO1, GLYAT, H4C12, FLT3, GNAO1, TUBB3, EEF1B2, COPS6, DSC3, LILRA1, RPS25, ALAS2, COX8A, LGALS7B,
PPP1R3A, SLC8A3, CCL22, TMEM256, FKBP11, IL18RAP, LBR, RPL29, GNG11, NRXN1, SET, KCNH7, EPB42, HIGD2B, MRPL41, RHOA, PTPRCAP, KRT14, PSMA6, RPS10, RYBP, SLC28A1, CFL1, SLCO5A1, CBFA2T3,
SERPINB1, PRG3, CYP4F3, CKLF, CYP2C9, NOL4, TMA7B, SMIM26, EXTL3, TDRD9, FKBP1A, OPN5, MAGEA10, SIM2, S100A7, RPS27, CYP24A1, ZSCAN5DP, RGS7, PTEN, LGALS12, POLR2L, XIRP2, OLFM4, GYPE,
SNAP91, UQCRB, TMSB10, SLC6A18, RPS26, OR2L2, RPS15, CRYGA, COL2A1, GHSR, OR2M3, H2AC7, STMN1, H4C13, RPL17, ATP5F1E, APOBEC3G, RPL36, LUM, PSG7, OR2M7, CEACAM6, EPYC, H2BW1, RPL12,
TSPAN2, CDH18, KRT1, FKBP1C, RPS23, NTRK1, H4C5, CD177, NEDD8, PF4, ZSCAN5C, RPL35A, RPL32, GALNT14, GPA33, SEL1L2, RPL21, CST7, CLEC4C, RGS6, DHRS7C, BTF3, CCNG2, RPL18, CALM2,
CEACAM5, PTCRA, PRB3, LILRA6, CALCA, LILRB2, ITGA2B, PCDH8, SALL3, CLEC1B, OST4, IL22RA2, TMA7, AHSG, RASAL1, FFAR2, COX7A1, UFC1, PSG3, TMEM132D, OR2B6, ACTG1, NIBAN3, PYHIN1, GPR15,
H3-5, CCR4, MNDA, GAPDH, FTH1, IL23R, H4C1, H4C8
